neuronal ion channel clustering
Mus musculus, Gene Ontology annotations

The process in which voltage-gated ion channels become localized to distinct subcellular domains in the neuron. Specific targeting, clustering, and maintenance of these channels in their respective domains are essential to achieve high conduction velocities of action potential propagation.

Identifier: GO:0045161
Parent terms: is a membrane organization; part of neuron maturation
Child terms with annotated genes: clustering of voltage-gated sodium channels (7); clustering of voltage-gated potassium channels (6); clustering of voltage-gated calcium channels (2)
Aspect: biological process
Evidence codes: IMP mutant phenotype; ISO sequence orthology

Genes annotated directly (2):
- Dlg2 (discs large MAGUK scaffold protein 2): involved in, ISO
- Pmp22 (peripheral myelin protein 22): acts upstream of or within, IMP PMID:15703401

Further genes annotated to more specific terms (13):
- Akap5 (A kinase anchor protein 5)
- Kcnb1 (potassium voltage gated channel, Shab-related subfamily, member 1)
- Ank3 (ankyrin 3, epithelial)
- Lrrc7 (leucine rich repeat containing 7)
- Cntn2 (contactin 2)
- Gldn (gliomedin)
- Myoc (myocilin)
- Kcnip2 (Kv channel-interacting protein 2)
- Nrcam (neuronal cell adhesion molecule)
- Cntnap2 (contactin associated protein-like 2)
- Nfasc (neurofascin)
- Sclt1 (sodium channel and clathrin linker 1)
- Sptbn4 (spectrin beta, non-erythrocytic 4)
